Organism: Homo sapiens
Source: CellMarker 2.0
Tissue: Fetal gonad
Condition: normal

Marker genes (228):
- A1BG: single-cell sequencing (PMID 28457750)
- AAMDC (adipogenesis associated Mth938 domain containing): single-cell sequencing (PMID 28457750)
- ABHD14A: single-cell sequencing (PMID 28457750)
- ACTN2: single-cell sequencing (PMID 28457750)
- ADA (adenosine deaminase): single-cell sequencing (PMID 28457750)
- AFF3: single-cell sequencing (PMID 28457750)
- AGBL5: single-cell sequencing (PMID 28457750)
- AKAP11: single-cell sequencing (PMID 28457750)
- ANHX: single-cell sequencing (PMID 28457750)
- ANP32B: single-cell sequencing (PMID 28457750)
- ARL6IP4: single-cell sequencing (PMID 28457750)
- ASB9: single-cell sequencing (PMID 28457750)
- ATOX1: single-cell sequencing (PMID 28457750)
- ATP6V1D: single-cell sequencing (PMID 28457750)
- B2M: single-cell sequencing (PMID 28457750)
- B3GALNT1: single-cell sequencing (PMID 28457750)
- BID: single-cell sequencing (PMID 28457750)
- BLOC1S1: single-cell sequencing (PMID 28457750)
- BLVRA: single-cell sequencing (PMID 28457750)
- CALCOCO2: single-cell sequencing (PMID 28457750)
- CASP7: single-cell sequencing (PMID 28457750)
- CCDC74B: single-cell sequencing (PMID 28457750)
- CCND1: single-cell sequencing (PMID 28457750)
- CCNO: single-cell sequencing (PMID 28457750)
- CD24: single-cell sequencing (PMID 28457750)
- CD74: single-cell sequencing (PMID 28457750)
- CDIPTOSP: reported as CDIPT-AS1; single-cell sequencing (PMID 28457750)
- CDK2AP1: single-cell sequencing (PMID 28457750)
- CDKN2D: single-cell sequencing (PMID 28457750)
- CDKN3: single-cell sequencing (PMID 28457750)
- CFAP221: single-cell sequencing (PMID 28457750)
- CFAP53: single-cell sequencing (PMID 28457750)
- CFAP97: single-cell sequencing (PMID 28457750)
- CFI: single-cell sequencing (PMID 28457750)
- CHMP2A: single-cell sequencing (PMID 28457750)
- CMTM7: single-cell sequencing (PMID 28457750)
- CNP: single-cell sequencing (PMID 28457750)
- COTL1 (coactosin like F-actin binding protein 1): single-cell sequencing (PMID 28457750)
- COX7A1: single-cell sequencing (PMID 28457750)
- CPE: single-cell sequencing (PMID 28457750)
- CRABP2 (cellular retinoic acid binding protein 2): single-cell sequencing (PMID 28457750)
- CST3: single-cell sequencing (PMID 28457750)
- CST6: single-cell sequencing (PMID 28457750)
- CTRL: single-cell sequencing (PMID 28457750)
- CYP26A1: single-cell sequencing (PMID 28457750)
- DAZL (deleted in azoospermia like): single-cell sequencing (PMID 28457750)
- DCTN3 (dynactin subunit 3): single-cell sequencing (PMID 28457750)
- DCTN4: single-cell sequencing (PMID 28457750)
- DDX24: single-cell sequencing (PMID 28457750)
- DERL3: single-cell sequencing (PMID 28457750)
- DGUOK: single-cell sequencing (PMID 28457750)
- DKC1: single-cell sequencing (PMID 28457750)
- DLK1: single-cell sequencing (PMID 28457750)
- DNAJC4: single-cell sequencing (PMID 28457750)
- DNM1L: single-cell sequencing (PMID 28457750)
- DNMT1 (DNA methyltransferase 1): single-cell sequencing (PMID 28457750)
- DOCK8: single-cell sequencing (PMID 28457750)
- DPCD: single-cell sequencing (PMID 28457750)
- DTD1: single-cell sequencing (PMID 28457750)
- DUSP9: single-cell sequencing (PMID 28457750)
- ECI2: single-cell sequencing (PMID 28457750)
- ELOVL2 (ELOVL fatty acid elongase 2): single-cell sequencing (PMID 28457750)
- EPB41L5: single-cell sequencing (PMID 28457750)
- ESX1: single-cell sequencing (PMID 28457750)
- EZHIP: reported as CXorf67; single-cell sequencing (PMID 28457750)
- FAM114A1: single-cell sequencing (PMID 28457750)
- FAM133A: single-cell sequencing (PMID 28457750)
- FAM216A (family with sequence similarity 216 member A): single-cell sequencing (PMID 28457750)
- FAM76A: single-cell sequencing (PMID 28457750)
- FBN2: single-cell sequencing (PMID 28457750)
- FBXO15: single-cell sequencing (PMID 28457750)
- FBXO9: single-cell sequencing (PMID 28457750)
- FBXW4: single-cell sequencing (PMID 28457750)
- FDFT1: single-cell sequencing (PMID 28457750)
- FST: single-cell sequencing (PMID 28457750)
- GALK1: single-cell sequencing (PMID 28457750)
- GLIPR1L2: single-cell sequencing (PMID 28457750)
- GLRX2: single-cell sequencing (PMID 28457750)
- GNS (glucosamine (N-acetyl)-6-sulfatase): single-cell sequencing (PMID 28457750)
- GPATCH11: single-cell sequencing (PMID 28457750)
- GPX4: single-cell sequencing (PMID 28457750)
- H2AC25: reported as HIST3H2A; single-cell sequencing (PMID 28457750)
- HAGH: single-cell sequencing (PMID 28457750)
- HBQ1 (hemoglobin subunit theta 1): single-cell sequencing (PMID 28457750)
- HINT2: single-cell sequencing (PMID 28457750)
- HMGB1: single-cell sequencing (PMID 28457750)
- HMGN2: single-cell sequencing (PMID 28457750)
- HOXA3 (homeobox A3): single-cell sequencing (PMID 28457750)
- HOXA5: single-cell sequencing (PMID 28457750)
- HOXB5: single-cell sequencing (PMID 28457750)
- HOXB7: single-cell sequencing (PMID 28457750)
- HTATSF1: single-cell sequencing (PMID 28457750)
- IDH3A: single-cell sequencing (PMID 28457750)
- IKZF5: single-cell sequencing (PMID 28457750)
- IL17RD: single-cell sequencing (PMID 28457750)
- JAK1: single-cell sequencing (PMID 28457750)
- KBTBD13: single-cell sequencing (PMID 28457750)
- KDM1B: single-cell sequencing (PMID 28457750)
- KLC1: single-cell sequencing (PMID 28457750)
- KLHDC9: single-cell sequencing (PMID 28457750)
- KLHL35: single-cell sequencing (PMID 28457750)
- KRCC1: single-cell sequencing (PMID 28457750)
- KRT17P5: single-cell sequencing (PMID 28457750)
- LBR: single-cell sequencing (PMID 28457750)
- LEF1: single-cell sequencing (PMID 28457750)
- LINC00838: single-cell sequencing (PMID 28457750)
- LOC100505666: single-cell sequencing (PMID 28457750)
- LOC441601: single-cell sequencing (PMID 28457750)
- LRMDA: reported as C10orf11; single-cell sequencing (PMID 28457750)
- LTBP3: single-cell sequencing (PMID 28457750)
- LUZP4: single-cell sequencing (PMID 28457750)
- LY6G5C: single-cell sequencing (PMID 28457750)
- MAP1LC3B: single-cell sequencing (PMID 28457750)
- MAP3K11: single-cell sequencing (PMID 28457750)
- MAP7D3: single-cell sequencing (PMID 28457750)
- MCRS1: single-cell sequencing (PMID 28457750)
- MDK: single-cell sequencing (PMID 28457750)
- MEIS1: single-cell sequencing (PMID 28457750)
- MEIS2: single-cell sequencing (PMID 28457750)
- MGMT: single-cell sequencing (PMID 28457750)
- MICA: single-cell sequencing (PMID 28457750)
- MMAB: single-cell sequencing (PMID 28457750)
- MPP1: single-cell sequencing (PMID 28457750)
- MPST (mercaptopyruvate sulfurtransferase): single-cell sequencing (PMID 28457750)
- MTRNR2L8: single-cell sequencing (PMID 28457750)
- MXD4: single-cell sequencing (PMID 28457750)
- MYG1: reported as C12orf10; single-cell sequencing (PMID 28457750)
- MYO1F: single-cell sequencing (PMID 28457750)
- NDUFV3: single-cell sequencing (PMID 28457750)
- NEXN: single-cell sequencing (PMID 28457750)
- NGRN: single-cell sequencing (PMID 28457750)
- NICOL1: single-cell sequencing (PMID 28457750)
- NME5: single-cell sequencing (PMID 28457750)
- NMT2: single-cell sequencing (PMID 28457750)
- NMU: single-cell sequencing (PMID 28457750)
- NNAT: single-cell sequencing (PMID 28457750)
- NOL12: single-cell sequencing (PMID 28457750)
- NPY (neuropeptide Y): single-cell sequencing (PMID 28457750)
- NT5DC2: single-cell sequencing (PMID 28457750)
- NUDT8: single-cell sequencing (PMID 28457750)
- OBSL1: single-cell sequencing (PMID 28457750)
- OLMALINC: single-cell sequencing (PMID 28457750)
- PABPC4: single-cell sequencing (PMID 28457750)
- PAM: single-cell sequencing (PMID 28457750)
- PAX6: single-cell sequencing (PMID 28457750)
- PBK: single-cell sequencing (PMID 28457750)
- PCDH11X: single-cell sequencing (PMID 28457750)
- PDCL2 (phosducin like 2): single-cell sequencing (PMID 28457750)
- PDE6B: single-cell sequencing (PMID 28457750)
- PDS5B: single-cell sequencing (PMID 28457750)
- PDSS2: single-cell sequencing (PMID 28457750)
- PEA15: single-cell sequencing (PMID 28457750)
- PELI2: single-cell sequencing (PMID 28457750)
- PEMT: single-cell sequencing (PMID 28457750)
- PER3: single-cell sequencing (PMID 28457750)
- PIGT: single-cell sequencing (PMID 28457750)
- PMM1: single-cell sequencing (PMID 28457750)
- PPID: single-cell sequencing (PMID 28457750)
- PRADC1: single-cell sequencing (PMID 28457750)
- PRDX5: single-cell sequencing (PMID 28457750)
- PRTG: single-cell sequencing (PMID 28457750)
- PRXL2A: reported as FAM213A; single-cell sequencing (PMID 28457750)
- PSME1: single-cell sequencing (PMID 28457750)
- PTOV1: single-cell sequencing (PMID 28457750)
- PTPRU: single-cell sequencing (PMID 28457750)
- RAB40B: single-cell sequencing (PMID 28457750)
- RARG: single-cell sequencing (PMID 28457750)
- RBP1: single-cell sequencing (PMID 28457750)
- RBP4: single-cell sequencing (PMID 28457750)
- REC8: single-cell sequencing (PMID 28457750)
- REEP1 (receptor accessory protein 1): single-cell sequencing (PMID 28457750)
- RFX5 (regulatory factor X5): single-cell sequencing (PMID 28457750)
- RFX6: single-cell sequencing (PMID 28457750)
- RNMT: single-cell sequencing (PMID 28457750)
- RPGRIP1 (RPGR interacting protein 1): single-cell sequencing (PMID 28457750)
- RRAGD: single-cell sequencing (PMID 28457750)
- SAP25: single-cell sequencing (PMID 28457750)
- SCCPDH: single-cell sequencing (PMID 28457750)
- SCML2: single-cell sequencing (PMID 28457750)
- SCN11A: single-cell sequencing (PMID 28457750)
- SDF2L1: single-cell sequencing (PMID 28457750)
- SEL1L (SEL1L adaptor subunit of SYVN1 ubiquitin ligase): single-cell sequencing (PMID 28457750)
- SELENOM: reported as SELM; single-cell sequencing (PMID 28457750)
- SEMA4F: single-cell sequencing (PMID 28457750)
- SERPINE2: single-cell sequencing (PMID 28457750)
- SESN3: single-cell sequencing (PMID 28457750)
- SIGIRR: single-cell sequencing (PMID 28457750)
- SIGMAR1: single-cell sequencing (PMID 28457750)
- SIX1: single-cell sequencing (PMID 28457750)
- SKAP1-AS2: reported as THRA1/BTR; single-cell sequencing (PMID 28457750)
- SKAP2: single-cell sequencing (PMID 28457750)
- SLC12A2: single-cell sequencing (PMID 28457750)
- SLC20A1: single-cell sequencing (PMID 28457750)
- SLC25A1: single-cell sequencing (PMID 28457750)
- SLC25A14: single-cell sequencing (PMID 28457750)
- SMC1B: single-cell sequencing (PMID 28457750)
- SPATS2L: single-cell sequencing (PMID 28457750)
- SPOCK3 (SPARC (osteonectin), cwcv and kazal like domains proteoglycan 3): single-cell sequencing (PMID 28457750)
- SPTBN2: single-cell sequencing (PMID 28457750)
- STK24: single-cell sequencing (PMID 28457750)
- STRA8: single-cell sequencing (PMID 28457750)
- SULT2B1: single-cell sequencing (PMID 28457750)
- SYTL1: single-cell sequencing (PMID 28457750)
- TCEAL4: single-cell sequencing (PMID 28457750)
- TCF7L2: single-cell sequencing (PMID 28457750)
- TLL2 (tolloid like 2): single-cell sequencing (PMID 28457750)
- TMEM52: single-cell sequencing (PMID 28457750)
- TMEM97: single-cell sequencing (PMID 28457750)
- TMEM98: single-cell sequencing (PMID 28457750)
- TMSB15A: single-cell sequencing (PMID 28457750)
- TOP1MT: single-cell sequencing (PMID 28457750)
- TRMT10A: single-cell sequencing (PMID 28457750)
- TSPYL2: single-cell sequencing (PMID 28457750)
- TSTD1: single-cell sequencing (PMID 28457750)
- TTC21B: single-cell sequencing (PMID 28457750)
- TUBA3D: single-cell sequencing (PMID 28457750)
- TUBB2B: single-cell sequencing (PMID 28457750)
- TXLNB: single-cell sequencing (PMID 28457750)
- UBE2T: single-cell sequencing (PMID 28457750)
- UBL5: single-cell sequencing (PMID 28457750)
- UROS: single-cell sequencing (PMID 28457750)
- USP11 (ubiquitin specific peptidase 11): single-cell sequencing (PMID 28457750)
- VAMP5: single-cell sequencing (PMID 28457750)
- VPS13C: single-cell sequencing (PMID 28457750)
- WASF3: single-cell sequencing (PMID 28457750)
- WIPF3: single-cell sequencing (PMID 28457750)
- YPEL1: single-cell sequencing (PMID 28457750)
- ZGLP1: single-cell sequencing (PMID 28457750)

Cell type: Retinoid acid signaling-responsive fetal germ cell, Fetal gonad
Cell Ontology: CL:0000586
Papers: Single-Cell RNA-Seq Analysis Maps Development of Human Germline Cells and Gonadal Niche Interactions. Cell stem cell 2017 (PMID 28457750)
